Peripheral monocyte, Brain
Mus musculus, CellMarker 2.0

Cell Ontology: CL:0000576
Papers: Intravenous infusion of monocytes isolated from 2-week-old mice enhances clearance of Beta-amyloid plaques in an Alzheimer mouse model. PloS one 2015 (PMID 25830951)
Tissue: Brain
Condition: normal

Marker genes (1):
- Itgam (integrin alpha M): experiment (PMID 25830951)
